Organism: Homo sapiens
Source: DGIdb

Targets (4):
- KCNH2 (potassium voltage-gated channel subfamily H member 2): DTC
- NFE2L2 (NFE2 like bZIP transcription factor 2): DTC
- RORC (RAR related orphan receptor C): DTC
- TSHR (thyroid stimulating hormone receptor): DTC

Compound: ENDRIN
